GO term: ATP generation from poly-ADP-D-ribose
Species: Homo sapiens
Database: Gene Ontology annotations
Description: The process of generating ATP in the nucleus from poly-ADP-D-ribose. Nuclear ATP generation is required for extensive chromatin remodeling events that are energy-consuming.
Identifier: GO:1990966
Parent terms: is a macromolecule metabolic process; is a ATP metabolic process
Aspect: biological process
Evidence codes: IBA biological aspect of ancestor; IDA direct assay

Genes annotated directly (4):
- NUDT5 (nudix hydrolase 5): involved in, IDA PMID:27257257
- PARP1 (poly(ADP-ribose) polymerase 1): involved in, IDA PMID:27257257
- NMNAT1 (nicotinamide nucleotide adenylyltransferase 1): involved in, IDA PMID:27257257
- PARG (poly(ADP-ribose) glycohydrolase): involved in, IDA PMID:27257257; IBA
